# rhythm slow

Organism: Caenorhabditis elegans
Source: WormBase phenotype annotations

The timing of a biological cycle that recurs with regularity is delayed compared to control.

Genes whose perturbation gives this phenotype (1):
- clk-3: (allele) WB:WBVar00241246

Identifier: WBPhenotype:0000277
Parent terms: is a organism behavior variant
